Curated Gene Ontology annotations of one organism
Evidence codes: EXP inferred from experiment; IDA direct assay; ISS sequence or structural similarity

D-xylose 1-dehydrogenase (NADP+) activity (molecular function, GO:0047837)
- xyd1 (D-xylose 1-dehydrogenase (NADP(+))): enables, EXP PMID:18031347

L-xylulose reductase (NADPH) activity (molecular function, GO:0050038)
- lxr1 (NADP-dependent mannitol dehydrogenase): enables, ISS

NADP binding (molecular function, GO:0050661)
- lxr1: enables, ISS

cellulase activity (molecular function, GO:0008810)
- egl2 (Endoglucanase EG-II): enables, ISS
- egl1 (Endoglucanase EG-1): enables, ISS

cellulose 1,4-beta-cellobiosidase activity (molecular function, GO:0016162)
- cbh1 (Exoglucanase 1): enables, ISS
- cbh2 (Exoglucanase 2): enables, ISS

cutinase activity (molecular function, GO:0050525)
- M419DRAFT_76732 (Cutinase): enables, IDA PMID:25219509

disaccharide binding (molecular function, GO:0048030)
- man1 (Mannan endo-1,4-beta-mannosidase A): enables, IDA PMID:10666621

endo-1,4-beta-xylanase activity (molecular function, GO:0031176)
- xyn2 (Endo-1,4-beta-xylanase 2): enables, EXP PMID:1369024
- xyn1 (Endo-1,4-beta-xylanase 1): enables, EXP PMID:1369024
- xyn3 (Endo-1,4-beta-xylanase 3): enables, ISS

mannan endo-1,4-beta-mannosidase activity (molecular function, GO:0016985)
- man1: enables, IDA PMID:8529653

mannitol 2-dehydrogenase (NADP+) activity (molecular function, GO:0050085)
- lxr1: enables, IDA PMID:19303876

glucose metabolic process (biological process, GO:0006006)
- lxr1: involved in, ISS

mannan catabolic process (biological process, GO:0046355)
- man1: involved in, IDA PMID:8529653

mannitol metabolic process (biological process, GO:0019594)
- lxr1: involved in, IDA PMID:19303876

xylulose metabolic process (biological process, GO:0005997)
- lxr1: involved in, ISS

extracellular region (cellular component, GO:0005576)
- cbh1: located in, ISS
- cbh2: located in, ISS
- egl2: located in, ISS
- xyn3: located in, ISS
- egl1: located in, ISS

Organism: Trichoderma reesei RUT C-30
